Organism: Homo sapiens
Source: ChEA3 tissue library, endocrine glands
Content: genes co-expressed with the factor in samples of this tissue

Co-expressed genes (300):
SLC24A2, ZNF3, NEUROD1, OR4A18P, RP11-134N8.2, H4C7, RP11-738O11.9, AC004987.10, MARK2P10, RP11-280K24.6, RP11-1037D22.1, OR1A1, RP5-1046G13.2, AC063976.2, RP11-1081K18.1, CTC-788C1.2, OR7A11P, DRAXINP1, OR5BE1P, CTC-661I16.2, RP11-268P4.2, OR4A13P, RP11-360K13.2, RP3-437C15.2, RP11-346K17.3,
RP11-303G3.10, CTD-2542C24.9, IGLVVI-25-1, PCNPP2, KRTAP19-4, OR4C50P, HMGN1P32, LLNLF-191E4.2, MTND2P25, CLUHP11, MTCO2P6, RP11-286H14.2, ELK1P1, CYCSP30, RBM22P12, GU182343.1, RP11-529A4.16, CTD-2011G17.1, OR52E3P, RP11-568A7.1, SRGNP1, RP11-12P19.2, RP1-203C2.2, OR10AG1, RP11-484M3.5,
RP11-810F22.1, HMGN2P26, FTLP18, AC005609.2, DEFB108D, OR5AC2, PAXBP1P1, PGAM1P13, RCC2P2, RP1-300I2.3, RP11-167H9.1, RP11-350G8.4, RP11-402G3.6, RP11-402P6.6, RP11-432M8.14, RP13-34L8.7, RP13-359K18.1, SLC2A13P1, OR4C11, CYCSP44, MTCO3P4, RP11-348M3.6, RP11-485B17.12, RP11-75N20.2, RP11-796L2.1,
ZNF280B, RP11-74M13.6, RP11-369J21.11, RP11-630H24.4, RARRES2P8, CYP46A4P, OR4X1, RP1-118J21.24, GM2AP1, TOMM22P1, RP11-108M12.2, RP1-202I21.3, MTND1P26, RP11-335M9.1, DEFB107A, RP11-140I16.2, GS1-466O4.2, APOOP3, AARS1P1, RP11-715F10.6, AC008173.1, PIGPP2, RP11-856M7.8, MTND3P17, FGFR3P1,
RPS29P26, RP11-529A4.5, RP11-79J24.1, AC019185.3, CST9LP2, CTD-2526A2.6, RP11-149P14.1, RP11-359P18.1, CTD-3051L14.14, EXOGP1, OR8U8, RP1-57E3.1, RP11-841C19.4, AP1B1P2, COX6CP4, CU104787.1, RP11-508N22.11, RP11-805L22.1, MRPL32P1, RP11-402D21.3, RP11-626K17.2, RP11-289I10.3, AP000350.7, KRTAP3-4P, PIGFP3,
RP11-248B24.5, TXNP7, AC010153.3, RBMY3AP, RP11-810P12.6, COX6B1P7, RP11-174C7.1, IGLV3-2, HMGB3P16, RP11-893G17.4, RP11-197O8.1, KRTAP8-3P, HNRNPH3P1, CYP2C58P, OR51P1P, RP11-359B20.5, YPEL5P3, RP3-357I16.1, KRTAP2-5P, RP11-1299A16.1, RP11-248E9.4, TRAPPC2P5, AF003529.2, RP11-496B10.1, RPS26P5,
AC098817.5, RP11-598F17.2, UBE2V1P4, RP11-657G5.2, RP11-341A22.1, MED13P1, RP11-460E7.9, RP1-90J4.2, OR5BN2P, CRIPTOP1, POU5F1P7, RP1-90J20.14, MTND6P25, AP000358.5, RP11-557C9.3, TUBB4BP1, SNRPFP3, AC018865.11, KRTAP4-5, MTND6P20, OR8V1P, RP11-136B18.1, DDX43P2, OR51A2, RP11-488I4.2,
AC023274.4, COX6CP8, IGHD3OR15-3A, IGHD3OR15-3B, LA16C-17H1.3, RP11-11L12.2, RP3-354N19.1, OR4S1, AC009161.1, AGPAT5P1, ARL5AP1, RP11-94P11.3, RP11-164N20.2, AB019438.66, KRTAP3-3, LEUTX, RP11-161P17.2, AC073465.2, RP4-562D20.2, RP11-814M22.2, RP11-696N14.3, RP11-21I4.4, RPEP5, IGKV2D-38, YRDCP3,
AC151960.1, AC005178.1, OR13Z3P, BSNDP4, RP11-76E17.1, TRBV21OR9-2, XXYAC-YR12DB5.1, CTD-2206N4.1, CTD-2309H9.4, OFD1P18Y, RP11-593P24.4, RP11-5C23.4, RPP40P2, CFTRP3, CH507-236L23.4, RP4-753D5.3, AC009491.1, AC107399.1, RP11-119F7.6, RP11-275N1.3, RP6-166C19.22, RPL31P9, LSM1P2, CH17-232I21.1, CARS1P2,
RP11-622A1.1, RP5-1004I9.2, AC009237.6, PYY3, RP1-73A14.2, ARL2BPP7, CTD-2027G2.1, DYNLL1P5, MRPS36P3, PTMAP6, RP11-132E11.3, RP11-380I20.2, RP11-390F10.3, RP11-432L12.1, RPS26P24, RP5-859I17.2, TUBB3P2, AC010468.3, CT47A11, RP11-359P18.5, SIGLEC28P, SNRPGP19, AC004866.1, RBM22P7, RP11-19N8.6,
RP11-131J4.12, OR4A15, RP3-491M17.1, OR2B3, RARRES2P7, RP11-856M7.7, TRAV7, RP11-228O6.2, RP5-945F2.1, RP11-552E4.4, GNG5P5, OR9R1P, RP1-321E8.4, RP11-719C20.1, RP11-616M22.9, CDY11P, CTD-2535P7.2, RP11-521F1.1, RP11-524L6.3, RP11-651H2.1, AC008984.5, CTC-461H2.3, DEFA11P, FABP12P1, IGHVII-65-1,
KRTAP9-3, PTP4A1P5, RBMY1A3P, RP11-499P1.1, RP11-587P21.1, RP11-5K16.3, RP11-670N15.2, RP11-672A2.7, RP11-864G5.8, RP13-324D24.1, SEPTIN14P17, SLC2AXP1, TUBBP11, XXBAC-BPG13B8.11, UBQLN4P2, RP11-386B13.1, RP11-80F22.16, TSPY12P, RP11-341G2.3, RP11-314A15.3, C1DP3, RP11-196G18.1, EIF4A3P1, TRAV15, RP1-32I10.11

Transcription factor: ZNF419 (zinc finger protein 419)
